Organism: Homo sapiens
Source: Enrichr library Virus-Host PPI P-HIPSTer 2020
Set type: human proteins that interact, or are predicted to interact, with a virus or viral protein
Resource: http://phipster.org/

Genes (35):
CHD1 CHD1L DDX3X CHD4 DDX5 DDX21 GRB2 SMARCAL1 PDCD4 ATM CHD2 SMARCA4 ZRANB3 SMARCA5 ARRB2 YWHAZ DDX1 SMARCAD1 DHX9 ERCC6L2 BRCA1 INO80 EP400 STAT1 EIF4G3
RAD54L2 YWHAQ RECQL BLM YWHAG EIF4A3 TK1 VCP RAD54B MAGOH

Set: Monkeypox virus Zaire-96-I-16 A19R (gene: A19R)
